# mir-290

Organism: Rattus norvegicus
Source: miEAA, miRBase Family precursor

microRNAs (8):
rno-mir-290, rno-mir-291a, rno-mir-291b, rno-mir-292, rno-mir-293, rno-mir-294, rno-mir-295-1, rno-mir-295-2
